Organism: Homo sapiens
Source: Enrichr library DepMap CRISPR GeneDependency CellLines 2023
Set type: genes whose CRISPR knockout reduces the fitness of a cancer cell line
Resource: https://depmap.org/

Genes (512):
ABCD3, ACACA, ACAT1, ADAT3, ADGRA3, ADSS1, ADSS2, AHCYL1, ALG10B, ALG6, ALKBH1, ANKRD36, ANKRD49, ANKRD52, AP1S2, APH1A, AQP12B, AQP6, AQP7, ARHGEF7, ARID2, ARL6IP6, ARNT, ATMIN, ATP5ME,
ATP5MG, ATXN10, AURKAIP1, B3GALNT1, BAZ1B, BMPR2, BNIP2, BRAP, BRD2, BRI3, C1orf122, C1QBP, C2CD4D, C5orf15, C8orf33, CAB39, CACNB1, CAD, CBLL1, CCDC184, CCNB2, CCND3, CCNE2, CCP110, CD47,
CDC42SE1, CDCA3, CDK6, CDX2, CELF1, CENPP, CEP350, CEP85, CEPT1, CERS2, CHCHD5, CHD8, CHKA, CHTOP, CIMIP2A, CIRSR, CISD2, CKS2, CNEP1R1, CNIH4, CNOT2, CNOT6L, CNOT7, CNOT9, COA5,
COMMD5, COX18, COX5B, COX8A, COXFA4, CRIP2, CRYGD, CSDE1, CSNK2A1, CTBP2, CTDNEP1, CTNNB1, CTSK, CWC25, CXADR, CXCL11, CXCL2, CYB5R4, CYC1, CYFIP1, CYLD, CYP2C19, CYP2C8, DAZAP1, DCAF15,
DCP2, DDA1, DDN, DHX29, DLD, DLG5, DMAC1, DNAI7, DNAJB6, DOCK5, DPM2, DPM3, DPY19L2, DROSHA, DSTN, DTX3L, DVL1, E2F1, EBLN2, EDC4, EDF1, EEF1A1, EFHD2, EFR3A, EHMT2,
EIF4H, EIF5AL1, EIF5B, ELOF1, ELOVL3, ENO1, ENSA, EPC2, ERBB2, ERCC6L, ESRRA, FAAP20, FAHD2B, FAM168A, FAR2, FASN, FBLIM1, FBXO42, FCGR1A, FDFT1, FGFR1OP2, FKBPL, FLII, FOSL1, FUBP1,
FZD5, G3BP2, GAB4, GALNT11, GALP, GAS2L2, GCNT3, GCSAML, GIPC2, GJA1, GLRX5, GMNN, GNAQ, GON4L, GPAT2, GRAP, GRK2, GSK3B, H2AC7, H3-3B, H3-4, H3C11, H3C3, H4C1, H4C5,
H4C9, HAPLN2, HARS2, HCN2, HEATR3, HEXIM1, HIKESHI, HNF1A, HNRNPA1, HSD3B2, HSF1, HSP90AA1, HYCC2, IFITM2, IL3, ILRUN, IMPDH2, INS, INTS10, INTS4, IRF2, IRF2BP2, IRS1, ISCA1, ITGB3BP,
ITPR2, JMJD6, JUNB, KCTD10, KDM1A, KDM5C, KGD4, KLF16, KLF3, KLF5, KMT2D, KRAS, KRT8, KRTAP10-9, KRTAP21-1, KRTAP4-5, KRTAP5-1, KRTAP5-3, KRTAP9-6, LARP6, LARS2, LCE1B, LCE1F, LCE2C, LENEP,
LENG8, LIAS, LRP5, LRRC37B, LSM12, LSM14A, LYRM2, LYRM7, MAFF, MAGEB6, MAPKAPK5, MARK2, MBTPS2, MCMDC2, MDM2, MEAF6, MED19, MED23, MED24, MEN1, MESD, METTL17, MEX3A, MIB1, MICOS10,
MIX23, MPDU1, MPRIP, MRPL16, MRPL24, MRPL3, MRPL47, MRPL50, MRPL9, MRPS31, MRPS35, MRPS7, MSL1, MTFMT, MTMR4, MTO1, MTRES1, MYBL2, MYBPHL, MYG1, MZF1, NAA35, NAMPT, NASP, NCKAP1,
NCOA6, NCSTN, NDE1, NDUFA1, NDUFA13, NDUFA2, NDUFA5, NDUFA6, NDUFA8, NDUFAF3, NDUFB1, NDUFB4, NDUFB5, NDUFB6, NDUFS1, NDUFS2, NDUFS7, NEK7, NF1, NFKBIE, NFYA, NME2, NPAS4, NPEPPS, NPM1,
NRAS, NRBF2, NSMCE1, NSMCE2, NT5C3B, NUDT22, NUP58, OLFML3, PAGR1, PARD6B, PARN, PAXIP1, PCDHB14, PCGF1, PCNX3, PCSK9, PDC, PDCL2, PDCL3, PDS5A, PEF1, PFDN4, PGM3, PGP, PGRMC2,
PHACTR4, PHF12, PIGH, PIH1D2, PILRA, PMVK, PNISR, PNRC2, POLR2M, POLR3D, PPP6C, PPP6R3, PQBP1, PRDM10, PRKCZ, PRPF40B, PSMG1, PTBP1, PTP4A1, PTRH2, PTTG1, PTTG2, QRSL1, RAB7A, RAD51B,
RAD54L, RARS2, RASSF8, RBM10, RBM33, RCC1L, RELA, RFC1, RGS2, RHEBL1, RING1, RMND5A, RNF40, RPL13A, RPL15, RPL21, RPL23A, RPL35A, RPL36A, RPL6, RPL7L1, RPS10, RPS2, RPSA, RRAGA,
RRAGC, RRN3, RSAD1, RTRAF, SAT2, SCAF11, SCNM1, SCO1, SCPEP1, SCYL1, SDHAF2, SERINC4, SERP1, SETDB1, SFTA2, SGCA, SGO2, SIGLEC11, SINHCAF, SKIL, SLC12A7, SLC13A2, SLC22A25, SLC25A10, SLC25A26,
SLC25A38, SLC29A2, SLC2A1, SLC31A1, SLC35D2, SLC38A2, SLC39A10, SLC4A7, SLC7A1, SLC7A5, SLF2, SMARCA4, SMG1, SNRNP48, SNRPD3, SNX17, SOWAHC, SOX9, SP2, SPINT2, SPRING1, SPRR1B, SRRM2, SSBP4, SSPN,
ST3GAL1, STAC3, STAG2, STAMBP, SUZ12, TADA2A, TAF13, TAF1D, TAS2R46, TCERG1, TCF7L2, TEAD1, TFAP4, THEM4, THOC6, TIPARP, TIPRL, TLCD3B, TLE3, TLN1, TM2D1, TM2D3, TM7SF2, TNS2, TP53BP2,
TRIM28, TRIP6, TRIT1, TRMT10C, TSGA10IP, TSSK3, TTC7A, TUBB4B, TUT7, UAP1, UBA5, UBA6, UBC, UBE2H, UBE2Q1, UBE2Z, UFC1, UFM1, UGT2B28, UMPS, UQCRB, UQCRQ, USP12, USP17L10, USP18,
UXS1, VPS4B, VTI1B, WAC, WAPL, WARS2, WASF2, WASL, WDR26, WDR36, WDR48, WDR70, WIZ, WLS, WNK3, WNT7B, XAGE3, XPO6, YME1L1, YTHDF2, YWHAZ, ZC3H3, ZFC3H1, ZKSCAN5, ZMYND8,
ZNF181, ZNF213, ZNF217, ZNF273, ZNF429, ZNF486, ZNF519, ZNF658, ZNF662, ZNF689, ZNF706, ZZZ3

Gene set: HPAF-II
